Set: MP_ABNORMAL_LACTOTROPH_MORPHOLOGY
Species: Mus musculus
Database: MSigDB 2026.2.Mm, Mammalian Phenotype Ontology
Description: any structural anomaly of an acidophilic cell of the anterior pituitary that produces prolactin
Exact source: MP:0008323

Members (15):
Anxa1, Cacna2d2, Cdk4, Cga, Drd2, Esr1, Gal, Gh, Gsx1, Lhx3, Npc1, Pax8, Pou1f1, Prl, Slc6a3
